monoatomic ion transport
Nakaseomyces glabratus CBS 138, Gene Ontology annotations

The directed movement of a monoatomic ion into, out of or within a cell, or between cells, by means of some agent such as a transporter or pore. Monatomic ions (also called simple ions) are ions consisting of exactly one atom.

Identifier: GO:0006811
Parent terms: is a transport
Child terms with annotated genes: monoatomic cation transport (58); monoatomic anion transport (5); monoatomic ion transmembrane transport (45)
Aspect: biological process
Evidence codes: IEA electronic annotation

Genes annotated directly: acts upstream of or within, IEA (5):
- CAGL0L10868g
- CAGL0K07073g
- FET3 (ferroxidase FET3)
- CAGL0K12738g
- CAGL0J08481g

Further genes annotated to more specific terms (63):
CAGL0J09900g, CAGL0K05577g, CAGL0E01353g, CAGL0J09306g, ENA1, CCH1, CAGL0M04147g, VMA13, TRK1, CAGL0E06204g, CAGL0M04301g, VPS34, ATP1, CCC2, PIL1, CAGL0L05126g, CAGL0F08987g, ATP9, CAGL0C01287g, FTH1, ATP2, CAGL0I01628g, CAGL0E06006g, CAGL0L03476g, MMT2,
CAGL0H03938g, HAP5, CAGL0M00660g, CAGL0J08294g, CAGL0D04048g, CAGL0M07249g, CAGL0M13233g, CAGL0I04312g, CAGL0M08250g, CAGL0E01617g, CAGL0A00517g, CAGL0D04708g, CAGL0E05346g, CAGL0I01562g, CAGL0I05280g, ECM7, CAGL0D04422g, CAGL0I02508g, CAGL0E05940g, CNH1, CAGL0J00407g, CAGL0C02959g, SIT1, CAGL0J01870g, STV1,
CAGL0F05401g, CAGL0L03498g, MID1, FTR1, CAGL0J00627g, CAGL0K07392g, FRE6, VMA1, CAGL0E01969g, VMA2, PMA1, CAGL0G07337g, SMF3
